ubiquitin ligase complex scaffold activity
Canis lupus familiaris, Gene Ontology annotations

The binding activity of a molecule that brings together an ubiquitin ligase and an ubiquitin ligase-substrate adaptor, permitting those molecules to function in a coordinated way.

Identifier: GO:0160072
Parent terms: is a protein complex scaffold activity
Aspect: molecular function
Evidence codes: IBA biological aspect of ancestor; IEA electronic annotation

Genes annotated directly (6):
- CUL1 (cullin 1): enables, IBA; IEA
- CUL4A (cullin 4A): enables, IBA; IEA
- CUL5 (cullin 5): enables, IEA
- CUL7 (cullin 7): enables, IBA; IEA
- DDB1 (damage specific DNA binding protein 1): enables, IEA
- SKP1 (S-phase kinase associated protein 1): enables, IEA

Genes annotated directly: enables, IBA (4):
A0A8I3PKY7, CUL9, LOC119868768, LOC119868778
